Mycteria americana: curated Gene Ontology annotations
Source: UniProt-GOA
Evidence codes: ISS sequence or structural similarity

mitochondrial inner membrane (cellular component, GO:0005743)
- MT-CYB (Cytochrome b): located in, ISS
